# Snijders Blok-Campeau syndrome

Organism: Xenopus tropicalis
Source: Alliance of Genome Resources disease annotations
Evidence codes: IEA electronic annotation

An autosomal dominant intellectual developmental disorder characterized by global developmental delay with delayed speech acquisition, impaired intellectual development of variable severity, and hypotonia that has material basis in heterozygous mutation in the CHD3 gene on chromosome 17p13.

Associated genes (1):
- chd3 (chromodomain helicase DNA binding protein 3): implicated via orthology, IEA based on CHD3 (Hsa)

Identifier: DOID:0070668
Synonyms: CHD3-RELATED CONDITION; CHD3-RELATED DISORDER; IDDMSF; INTELLECTUAL DEVELOPMENTAL DISORDER WITH MACROCEPHALY, SPEECH DELAY, AND DYSMORPHIC FACIES; SNIBCPS
Parent terms: is a autosomal dominant intellectual developmental disorder; is a Facies; is a Macrocephaly; is a Language Development Disorders
